# NFKB1 (nuclear factor kappa B subunit 1) (part 3 of 3)

Organism: Homo sapiens
Source: TFLink, small-scale evidence

Targets, continued:
- NOL3: chromatin immunoprecipitation assay, inferred by curator [GTRD, TRED]; PMID 27924024, 17202159
- NOLC1: chromatin immunoprecipitation assay, inferred by curator [GTRD, ReMap, TRRUST]; PMID 21266110, 29087512, 29126285, 27924024
- NOS1: inferred by curator [TRED, TRRUST]; PMID 17202159, 29087512, 17081374
- NOS2: chromatin immunoprecipitation assay, inferred by curator [GTRD, KEGG_via_DoRothEA, ReMap, TRED, TRRUST]; PMID 29126285, 19766095, 17081374, 15170030, 27899662, 15350552 and 8 more
- NOS3: chromatin immunoprecipitation assay, inferred by curator [GTRD, HTRI, TRRUST]; PMID 17081374, 27924024, 18397880, 29087512, 22900683, 17644577
- NOX4: chromatin immunoprecipitation assay, inferred by curator [GTRD, TRRUST]; PMID 20622120, 29087512, 27924024
- NOX5: inferred by curator [TRRUST]; PMID 29087512, 22348975
- NPPB: chromatin immunoprecipitation assay, inferred by curator [ReMap, TRRUST]; PMID 29087512, 15837525, 29126285
- NPY1R: inferred by curator [TRED]; PMID 17202159
- NQO1: electrophoretic mobility shift assay, inferred by curator [HTRI, TRED]; PMID 17202159, 9058597, 22900683
- NR3C1: chromatin immunoprecipitation assay, inferred by curator [GTRD, TRED]; PMID 27924024, 17202159
- NR4A2: chromatin immunoprecipitation assay, inferred by curator [GTRD, ReMap, TRED]; PMID 29126285, 27924024, 17202159
- NRF1: chromatin immunoprecipitation assay, inferred by curator [GTRD, ReMap, TRRUST]; PMID 20587593, 29087512, 29126285, 27924024
- OAS2 (2'-5'-oligoadenylate synthetase 2): inferred by curator [TRED]; PMID 17202159
- OGN: inferred by curator [TRED]; PMID 17202159
- OLFM4: inferred by curator [TRRUST]; PMID 18764868, 29087512
- OLR1: chromatin immunoprecipitation assay, inferred by curator [GTRD, TRRUST]; PMID 15001526, 29087512, 27924024
- OPRM1: chromatin immunoprecipitation assay, inferred by curator [GTRD, TRRUST]; PMID 29087512, 18523482, 27924024
- OPTN: chromatin immunoprecipitation assay, inferred by curator [GTRD, ReMap, TRRUST]; PMID 19340308, 29087512, 29126285, 27924024
- PCYT2: chromatin immunoprecipitation assay, inferred by curator [GTRD, ReMap, TRRUST]; PMID 29087512, 18583706, 29126285, 27924024
- PDCL: chromatin immunoprecipitation assay, inferred by curator [GTRD, TRED]; PMID 27924024, 17202159
- PDE7A: chromatin immunoprecipitation assay, inferred by curator [GTRD, ReMap, TRED, TRRUST]; PMID 29126285, 27924024, 12737631, 17202159, 29087512
- PDGFB: chromatin immunoprecipitation assay, inferred by curator [GTRD, KEGG_via_DoRothEA, TFactS_via_DoRothea, TRED]; PMID 27899662, 22761861, 27924024, 17202159, 15175554
- PDK4: inferred by curator [TRRUST]; PMID 21625432, 29087512
- PGLYRP2: chromatin immunoprecipitation assay, inferred by curator [GTRD, TRRUST]; PMID 29087512, 27924024, 16714290
- PIGR: chromatin immunoprecipitation assay, electrophoretic mobility shift assay, inferred by curator [GTRD, HTRI, TRED, TRRUST]; PMID 10803841, 11714807, 27924024, 17202159, 29087512, 22900683
- PITX3: chromatin immunoprecipitation assay, inferred by curator [ReMap, TRED]; PMID 29126285, 17202159
- PLA2G2A: inferred by curator [TRRUST]; PMID 29087512, 11899260
- PLA2G4A: chromatin immunoprecipitation assay, inferred by curator [GTRD, TRED]; PMID 27924024, 17202159
- PLAU: chromatin immunoprecipitation assay, inferred by curator [GTRD, KEGG_via_DoRothEA, ReMap, TFactS_via_DoRothea, TRED, TRRUST]; PMID 17407600, 29126285, 20352621, 27899662, 22761861, 11689575 and 3 more
- PLAUR: chromatin immunoprecipitation assay, inferred by curator [GTRD, TRED, TRRUST]; PMID 19020743, 27924024, 12244126, 17202159, 29087512
- PLIN1: inferred by curator [TRRUST]; PMID 17272828, 29087512
- POU2F2: chromatin immunoprecipitation assay, inferred by curator [GTRD, TRRUST]; PMID 29087512, 27924024, 9360945
- PPARA: chromatin immunoprecipitation assay, inferred by curator [GTRD, ReMap, TRED]; PMID 29126285, 27924024, 17202159
- PPIG: chromatin immunoprecipitation assay, inferred by curator [GTRD, TRRUST]; PMID 27924024, 29087512, 19928584
- PRKCA (protein kinase C alpha): chromatin immunoprecipitation assay, inferred by curator [GTRD, ReMap, TRED]; PMID 29126285, 27924024, 17202159
- PROX1: chromatin immunoprecipitation assay, inferred by curator [GTRD, TRRUST]; PMID 29087512, 19901262, 27924024
- PSMB10: chromatin immunoprecipitation assay, inferred by curator [GTRD, TRRUST]; PMID 29087512, 27924024, 18694960
- PSMB9: chromatin immunoprecipitation assay, inferred by curator [GTRD, TRRUST]; PMID 29087512, 27924024, 18694960
- PTAFR: chromatin immunoprecipitation assay, inferred by curator [GTRD, TRED, TRRUST]; PMID 17202159, 27924024, 29087512, 11502209
- PTEN: chromatin immunoprecipitation assay, inferred by curator [GTRD, ReMap, TRRUST]; PMID 29126285, 19940030, 17334236, 27924024, 29087512
- PTGDS (prostaglandin D2 synthase): chromatin immunoprecipitation assay, inferred by curator [GTRD, TRRUST]; PMID 19094210, 29087512, 27924024
- PTGER4: chromatin immunoprecipitation assay, inferred by curator [GTRD, ReMap, TRRUST]; PMID 29087512, 23300802, 29126285, 27924024
- PTGES: chromatin immunoprecipitation assay, inferred by curator [ReMap, TRRUST]; PMID 17928629, 29087512, 29126285
- PTGFR: chromatin immunoprecipitation assay, inferred by curator [GTRD, TRRUST]; PMID 29087512, 16855208, 27924024
- PTGS1: chromatin immunoprecipitation assay, inferred by curator [GTRD, TRED, TRRUST]; PMID 17202159, 27924024, 29087512, 19570036
- PTGS2: chromatin immunoprecipitation assay, inferred by curator [GTRD, KEGG_via_DoRothEA, TRED, TRRUST]; PMID 15368354, 15547942, 16624933, 15555528, 12871860, 27899662 and 26 more
- PTHLH: chromatin immunoprecipitation assay, inferred by curator [GTRD, TRED, TRRUST]; PMID 17202159, 29087512, 17554373, 27924024
- PTK2B (protein tyrosine kinase 2 beta): chromatin immunoprecipitation assay, inferred by curator [GTRD, ReMap, TRED]; PMID 29126285, 27924024, 17202159
- PTPA (protein phosphatase 2 phosphatase activator): chromatin immunoprecipitation assay, inferred by curator [GTRD, ReMap, TRED]; PMID 29126285, 27924024, 17202159
- PTPN13: chromatin immunoprecipitation assay, inferred by curator [GTRD, KEGG_via_DoRothEA, ReMap, TRED, TRRUST]; PMID 16306044, 11696979, 29126285, 27899662, 27924024, 17202159 and 1 more
- PTPN6: chromatin immunoprecipitation assay, inferred by curator [GTRD, ReMap, TRRUST]; PMID 29087512, 18948549, 29126285, 27924024
- PTX3: chromatin immunoprecipitation assay, inferred by curator [GTRD, ReMap, TRED]; PMID 29126285, 27924024, 17202159
- RALBP1: chromatin immunoprecipitation assay, inferred by curator [GTRD, TRED]; PMID 27924024, 17202159
- REL: chromatin immunoprecipitation assay, inferred by curator [GTRD, ReMap, TRED]; PMID 29126285, 27924024, 17202159
- RELB: chromatin immunoprecipitation assay, inferred by curator [GTRD, ReMap, TRED]; PMID 29126285, 27924024, 17202159
- REPS2: inferred by curator [TRRUST]; PMID 29087512, 15184881
- REV3L: chromatin immunoprecipitation assay, inferred by curator [GTRD, ReMap, TRED]; PMID 29126285, 27924024, 17202159
- RGS4: inferred by curator [TRRUST]; PMID 18260825, 29087512
- RIPK1: chromatin immunoprecipitation assay, inferred by curator [GTRD, ReMap, TRED]; PMID 29126285, 27924024, 17202159
- RIPK2: chromatin immunoprecipitation assay, inferred by curator [GTRD, ReMap, TRED, TRRUST]; PMID 29126285, 19693652, 27924024, 17202159, 29087512
- RNMT: chromatin immunoprecipitation assay, inferred by curator [GTRD, ReMap, TRED]; PMID 29126285, 27924024, 17202159
- RRM2B: chromatin immunoprecipitation assay, inferred by curator [GTRD, ReMap, TRED, TRRUST]; PMID 29126285, 11978967, 27924024, 17202159, 29087512
- S100A6: chromatin immunoprecipitation assay, inferred by curator [GTRD, TRRUST]; PMID 29087512, 27924024, 12859951
- SAA1: chromatin immunoprecipitation assay, inferred by curator [GTRD, TRRUST]; PMID 27924024, 29087512, 23391827
- SAA2: chromatin immunoprecipitation assay, inferred by curator [GTRD, TFactS_via_DoRothea, TRED]; PMID 8244997, 17202159, 22761861, 27924024
- SDC1 (syndecan 1): chromatin immunoprecipitation assay, inferred by curator [GTRD, ReMap, TRRUST]; PMID 16132527, 29087512, 29126285, 27924024
- SDC4: chromatin immunoprecipitation assay, inferred by curator [GTRD, ReMap, TRED]; PMID 29126285, 27924024, 17202159
- SEC14L3: chromatin immunoprecipitation assay, inferred by curator [GTRD, TRRUST]; PMID 29087512, 27924024, 18694960
- SELE: chromatin immunoprecipitation assay, electrophoretic mobility shift assay, inferred by curator [GTRD, HTRI, KEGG_via_DoRothEA, TRED, TRRD_via_DoRothEA, TRRUST]; PMID 11752324, 27899662, 12408953, 8878392, 12885753, 27924024 and 5 more
- SERPINA3 (serpin family A member 3): chromatin immunoprecipitation assay, inferred by curator [GTRD, ORegAnno, PAZAR, TRED, TRRUST]; PMID 26578589, 18971253, 27924024, 11027208, 17202159, 29087512
- SERPINB1: chromatin immunoprecipitation assay, inferred by curator [GTRD, ReMap, TRRUST]; PMID 27924024, 29087512, 29126285, 10861849
- SERPINE1: inferred by curator [KEGG_via_DoRothEA, TRRUST]; PMID 12675842, 27899662, 15631825, 11757833, 29087512
- SFTPA1: chromatin immunoprecipitation assay, inferred by curator [GTRD, TRRUST]; PMID 12040027, 29087512, 27924024
- SLC11A1: chromatin immunoprecipitation assay, inferred by curator [GTRD, TRED]; PMID 27924024, 17202159
- SLC25A27: chromatin immunoprecipitation assay, inferred by curator [GTRD, ReMap, TRRUST]; PMID 29126285, 29087512, 20385226, 27924024
- SLC6A4: inferred by curator [TRED]; PMID 17202159
- SLC9A2: chromatin immunoprecipitation assay, inferred by curator [GTRD, TRRUST]; PMID 27924024, 29087512, 11254504
- SMC4: chromatin immunoprecipitation assay, inferred by curator [GTRD, ReMap, TRED]; PMID 29126285, 27924024, 17202159
- SNAI1: chromatin immunoprecipitation assay, inferred by curator [ReMap, TRRUST]; PMID 29126285, 17665043, 18477483, 19538137, 29087512
- SOCS3 (suppressor of cytokine signaling 3): chromatin immunoprecipitation assay, inferred by curator [GTRD, KEGG_via_DoRothEA, ReMap, TRRUST]; PMID 29126285, 27899662, 23335796, 27924024, 29087512
- SOD1: chromatin immunoprecipitation assay, inferred by curator [GTRD, ReMap, TRED]; PMID 29126285, 27924024, 17202159
- SOD2 (superoxide dismutase 2): chromatin immunoprecipitation assay, inferred by curator [GTRD, TRRUST]; PMID 11880364, 19507253, 14515147, 27924024, 15330761, 29087512 and 1 more
- SPRR2A (small proline rich protein 2A): inferred by curator [TRED]; PMID 17202159
- SQSTM1: chromatin immunoprecipitation assay, inferred by curator [GTRD, ReMap, TRRUST]; PMID 29087512, 29126285, 27924024, 9762895
- STAT4: chromatin immunoprecipitation assay, inferred by curator [GTRD, TRRUST]; PMID 29087512, 27924024, 17046972
- STK39: inferred by curator [TRRUST]; PMID 29087512, 18787102
- TACR1: chromatin immunoprecipitation assay, inferred by curator [GTRD, TRED]; PMID 27924024, 17202159
- TANK (TRAF family member associated NFKB activator): chromatin immunoprecipitation assay, inferred by curator [GTRD, ReMap, TRRUST]; PMID 19392652, 29126285, 15723831, 15041463, 27924024, 29087512
- TAP1: chromatin immunoprecipitation assay, inferred by curator [GTRD, TRRUST]; PMID 29087512, 27924024, 18694960
- TAP2: inferred by curator [TRRUST]; PMID 29087512, 18694960
- TAPBP: chromatin immunoprecipitation assay, inferred by curator [GTRD, TRRUST]; PMID 29087512, 27924024, 18694960
- TBP: chromatin immunoprecipitation assay, inferred by curator [GTRD, ReMap, TRRUST]; PMID 27924024, 29087512, 29126285, 9023117
- TBX21: chromatin immunoprecipitation assay, inferred by curator [GTRD, KEGG_via_DoRothEA, ReMap, TRRUST]; PMID 29126285, 27899662, 27924024, 17407192, 29087512
- TERT: chromatin immunoprecipitation assay, inferred by curator [GTRD, TRRUST]; PMID 29087512, 27924024, 18541630
- TF: chromatin immunoprecipitation assay, inferred by curator [GTRD, TRRUST]; PMID 12744731, 29087512, 22119392, 27924024
- TFF1: inferred by curator [TRRUST]; PMID 17565651, 29087512
- TFF3 (trefoil factor 3): chromatin immunoprecipitation assay, inferred by curator [GTRD, TRED, TRRUST]; PMID 12912861, 12297725, 27924024, 17202159, 29087512
- TFPI2: chromatin immunoprecipitation assay, inferred by curator [GTRD, TFactS_via_DoRothea, TRED, TRRUST]; PMID 12757776, 22761861, 27924024, 17202159, 29087512
- TGFB1: chromatin immunoprecipitation assay, inferred by curator [GTRD, ReMap, TRRUST]; PMID 29087512, 29126285, 27924024, 16365456
- THBD (thrombomodulin): inferred by curator [KEGG_via_DoRothEA, TRED, TRRUST]; PMID 22406829, 17211835, 27899662, 17202159, 29087512
- TIMP1: chromatin immunoprecipitation assay, inferred by curator [GTRD, ReMap, TRED, TRRUST]; PMID 29126285, 27924024, 17202159, 14600595, 29087512, 11426939
- TINF2: chromatin immunoprecipitation assay, inferred by curator [GTRD, ReMap, TRED]; PMID 29126285, 27924024, 17202159
- TLR2: chromatin immunoprecipitation assay, inferred by curator [GTRD, TRED, TRRUST]; PMID 19779021, 27924024, 12686724, 17202159, 29087512
- TLR3: inferred by curator [TRRUST]; PMID 16423052, 20658750, 29087512
- TLR7: inferred by curator [TRRUST]; PMID 16423052, 20658750, 29087512
- TLR9: inferred by curator [TRRUST]; PMID 29087512, 25194054
- TNC: chromatin immunoprecipitation assay, inferred by curator [GTRD, TRED, TRRUST]; PMID 17202159, 27924024, 29087512, 20723226
- TNF: chromatin immunoprecipitation assay, inferred by curator [GTRD, KEGG_via_DoRothEA, TFactS_via_DoRothea, TRED, TRRUST]; PMID 20237317, 10551799, 27899662, 12058956, 9916895, 27924024 and 26 more
- TNFAIP3: chromatin immunoprecipitation assay, inferred by curator [FANTOM4_via_DoRothEA, GTRD, KEGG_via_DoRothEA, ReMap, TRRUST]; PMID 11880364, 10807933, 1381359, 29126285, 19343319, 27899662 and 3 more
- TNFRSF10A: chromatin immunoprecipitation assay, inferred by curator [GTRD, ReMap, TRED, TRRUST]; PMID 29126285, 27924024, 17202159, 29087512, 21243522
- TNFRSF10B: chromatin immunoprecipitation assay, inferred by curator [GTRD, ReMap, TRED, TRRUST]; PMID 18599488, 29126285, 19351839, 29087512, 27924024, 17202159 and 1 more
- TNFRSF13C: inferred by curator [TRRUST]; PMID 29087512, 20025535
- TNFRSF9: chromatin immunoprecipitation assay, inferred by curator [GTRD, TRRUST]; PMID 29087512, 27924024, 12706838
- TNFSF10: inferred by curator [TRED, TRRUST]; PMID 20542572, 11544302, 17202159, 29087512, 21243522
- TNFSF13B: chromatin immunoprecipitation assay, inferred by curator [GTRD, ReMap, TRRUST]; PMID 29087512, 29126285, 27924024, 16497967
- TNFSF14: chromatin immunoprecipitation assay, inferred by curator [GTRD, TRRUST]; PMID 29087512, 27924024, 21243522
- TNFSF15: chromatin immunoprecipitation assay, inferred by curator [GTRD, IntAct_via_DoRothEA]; PMID 24234451, 27924024, 23642711
- TNIP3: chromatin immunoprecipitation assay, inferred by curator [GTRD, ReMap, TRRUST]; PMID 18081698, 29087512, 29126285, 27924024
- TNNC1: chromatin immunoprecipitation assay, inferred by curator [GTRD, ReMap, TRED]; PMID 29126285, 27924024, 17202159
- TOP1: chromatin immunoprecipitation assay, inferred by curator [GTRD, ReMap, TRED]; PMID 29126285, 27924024, 17202159
- TP53: chromatin immunoprecipitation assay, inferred by curator [FANTOM4_via_DoRothEA, GTRD, ORegAnno, PAZAR, ReMap, TFactS_via_DoRothea, TRED, TRRUST]; PMID 10580151, 29126285, 11032029, 26578589, 9528861, 20211142 and 7 more
- TRADD: chromatin immunoprecipitation assay, inferred by curator [GTRD, ReMap, TRED]; PMID 29126285, 27924024, 17202159
- TRAF1: chromatin immunoprecipitation assay, inferred by curator [GTRD, KEGG_via_DoRothEA, ReMap, TRED, TRRD_via_DoRothEA, TRRUST]; PMID 11297551, 29126285, 19343319, 9733827, 11752324, 27899662 and 7 more
- TRAF2: chromatin immunoprecipitation assay, inferred by curator [GTRD, KEGG_via_DoRothEA, TRED, TRRUST]; PMID 19392652, 15723831, 27899662, 15041463, 27924024, 17202159 and 1 more
- TRIM21: inferred by curator [TRRUST]; PMID 29087512, 23391827
- TRPC1: chromatin immunoprecipitation assay, inferred by curator [GTRD, ReMap, TRRUST]; PMID 29087512, 16709572, 29126285, 27924024
- TSLP (thymic stromal lymphopoietin): chromatin immunoprecipitation assay, inferred by curator [GTRD, TRRUST]; PMID 22270071, 29087512, 27924024
- UGT2B17: chromatin immunoprecipitation assay, inferred by curator [ReMap, TRED]; PMID 29126285, 17202159
- UPP1: chromatin immunoprecipitation assay, inferred by curator [GTRD, ReMap, TRRUST]; PMID 29126285, 29087512, 20544543, 27924024
- VAV1: chromatin immunoprecipitation assay, inferred by curator [GTRD, ReMap, TRED]; PMID 29126285, 27924024, 17202159
- VCAM1: chromatin immunoprecipitation assay, electrophoretic mobility shift assay, inferred by curator [GTRD, HTRI, KEGG_via_DoRothEA, ReMap, TRED, TRRD_via_DoRothEA, TRRUST]; PMID 29126285, 16385502, 27899662, 10833420, 22708120, 16271621 and 15 more
- VEGFA: chromatin immunoprecipitation assay, inferred by curator [GTRD, KEGG_via_DoRothEA, ReMap, TRED, TRRUST]; PMID 17407600, 29126285, 27899662, 18056465, 16684540, 15856023 and 9 more
- VEGFC: chromatin immunoprecipitation assay, inferred by curator [GTRD, TRED]; PMID 27924024, 17202159
- VEGFD (vascular endothelial growth factor D): inferred by curator [KEGG_via_DoRothEA, TRRUST]; PMID 29087512, 18941249, 27899662
- VIM: chromatin immunoprecipitation assay, inferred by curator [GTRD, ReMap, TRED]; PMID 29126285, 27924024, 17202159
- VIPR1 (vasoactive intestinal peptide receptor 1): chromatin immunoprecipitation assay, inferred by curator [GTRD, TRED]; PMID 27924024, 17202159
- VWF: electrophoretic mobility shift assay, inferred by curator [HTRI, TRED, TRRUST]; PMID 10361125, 10848823, 17202159, 29087512, 22900683
- WT1: inferred by curator [TRED, TRRUST]; PMID 11243407, 17202159, 29087512
- XIAP: inferred by curator [KEGG_via_DoRothEA, TRRUST]; PMID 16157589, 14739605, 27899662, 18566231, 15041463, 18223231 and 5 more
- YY1: chromatin immunoprecipitation assay, inferred by curator [GTRD, ReMap, TRRUST]; PMID 29126285, 17438126, 16784892, 27924024, 29087512
